Human astrovirus 1 Beijing/128/2005/CHN nonstructural protein
Homo sapiens, Enrichr library Virus-Host PPI P-HIPSTer 2020

Set type: human proteins that interact, or are predicted to interact, with a virus or viral protein
Resource: http://phipster.org/

Genes (27):
STAT1, ESR1, FN1, SFN, YWHAG, YWHAQ, GRB2, PPARG, NR3C1, ELAVL1, YWHAE, AR, SRC, BRCA1, YWHAH, HTRA3, CSNK2A1, APP, VHL, STAT3, HTRA4, SUMO2, NR4A1, RARA, YWHAZ,
YWHAB, ATM
